Transcription factor: NKX1-2 (NK1 homeobox 2)
Species: Homo sapiens
Database: ChEA3 tissue library, upper GI
Content: genes co-expressed with the factor in samples of this tissue

Co-expressed genes (300):
KRT18P28, SPANXD, APOBEC3B, OLR1, INHA, ESX1, PSPHP1, AC004231.7, MYOF, THAP12P8, ADRA1B, KRT34, ANXA2P1, TAFA3, KRT85, CCT5, RP11-57B24.1, SSU72L5, TLX1, SSU72L2, GJA3, MYBL2, KRT8P14, CDH3, SCD,
EGFR, AL021546.6, EEF1A2, VOPP1, RP11-402P6.12, CHCHD2P2, ALX4, IQCJ-SCHIP1, RP11-5P18.10, SPANXA1, SPANXA2, LDHA, HOXD11, RP11-1223D19.5, CRYBB2, PPIAP9, UBQLN4P1, EFHD2, VAX2, EIF5A, HTR6, RP11-34P13.16, SRP9P1, HMX1, CHCHD2P8,
RP11-216L13.21, SPANXC, PKM, RP11-571M6.15, HSPE1P3, RP11-540B6.2, NEK2P4, CCT6A, CYP24A1, FSCN1, RP11-390G14.1, KRT8P8, MYH9, AHCY, KRT9, CYCSP39, KLK14, CCT5P2, HDGF, RP11-989E6.13, C1QL4, YWHAG, RP5-961K14.1, AC018641.7, XRCC6P2,
KRT8P13, YBX1P2, NSUN2, NECAB2, TIGD3, ALG1L6P, COL17A1, AC002985.3, HSPD1, ACTBP1, ARTN, SLC9A3P2, RP11-500M8.7, PDIA3, TSSK6, HMGA1P8, KLK6, MTX1LP, PLAU, CYP2F2P, FASN, RP11-262H14.5, ARHGAP42P2, FIBCD1, YBX1,
NOLC1, ARL14EPL, FOXM1, CHRM4, CDC25B, TMEFF1, BNIP3P11, ULBP3, RANP1, HOXC13, CEP55, KPNA2, KRT83, AC078899.1, RP4-641G12.4, RP11-146E13.5, TEX19, LPCAT1, CHCHD2, NUTM2F, MSN, IRAK1, RANGAP1, SLC25A5P5, ABHD17AP4,
FN1, HOXD12, SSTR5, EIF4H, NRG1, GTF2IP5, ANLN, AC090945.1, RP11-550F7.1, PFN1, POTEF, IL38, KRT81, WNT8B, WNT7B, GOT2, ISY1-RAB43, PAX7, HK2P1, RP11-61N20.3, EEF1A1P16, RP11-244F12.1, HOXC9, SH2D2A, RP11-603B24.2,
OXCT2, CRYGC, PXN, VAV2, HOXC10, MATN3, HMGA1P1, MCM7, ARB2BP, GAPDHP69, DUSP5P1, TPX2, TSSK5P, ANKRD63, OAS3, CTB-52I2.4, CTC-308K20.3, ARF3, HOXD13, YWHAZP2, SAPCD2, GAPDHP65, GEMIN8P4, XRCC6, PRPS1P2,
FAM201B, CS, HNRNPA1P26, UGT1A6, HNRNPA3P12, GAPDH, FERMT1, FAM53A, RPL9P29, POLD2P1, LHX3, ST13P12, CGB8, RP11-8H2.1, RP3-323B6.1, PCNPP1, PKDREJ, TVP23C-CDRT4, RP11-432M8.8, CSE1L, AC005336.4, DARS2, NCAPD2, PRNP, RP11-761N21.2,
CYP26C1, HSPE1-MOB4, PPP1R26, PGAM1, CCT3, G6PD, NUP210, PLS3, LLNLR-304A6.2, KRT8P49, GOLGA8K, CTD-2033A16.2, RP11-447H19.1, RP11-458F8.1, DEFB126, B4GALT5, CDC42P3, RPS6KA4, SCDP1, EIF3B, RP11-565P22.6, TAGLN2, GAPDHP58, KRT8P32, RP11-819M15.2,
PLK1, KREMEN2, ANKRD52, CGB5, CARD11, KCNJ5-AS1, WNT3A, AC097711.1, ACTG1P15, GAPDHP38, LMNB1, TUBB4B, NUCLEOLIN, CAPN1, PADI3, KRT8P18, AC254995.1, KRT8P5, RP11-598P20.3, FLNB, RANP6, HMGA1, HNRNPA1P44, RP4-730K3.3, MYO1B,
ELFN2, TIMCCP1, RP11-529F4.1, TRIP13, GART, TPD52L2, ACTBP2, RP5-850E9.3, TRIM6-TRIM34, VSTM5, RP1-4G17.5, UNC13D, UGT1A2P, LGALS3BP, MMP14, UCN2, HNRNPA3P10, TMED10P2, RPSAP76, TOMM34, SNRPFP1, GNRHR2P1, CAV1, PSPH, MTSS2,
RP11-630I5.1, SLC39A1, SUMF2, HSP90AB1, DDX21, SENP3-EIF4A1, KRT18P45, TAS2R38, GAPDHP29, NSMF, NUP188, RFWD3, ANXA8, ALPP, KRT8P48, ELF4, LAMA3, PYGL, CPA5, KRT87P, GAPDHP25, RP11-108O10.8, ESPNL, ZNF572, AC013268.3
